Organism: Homo sapiens
Source: miEAA, miRTarBase mature

microRNAs (8):
- hsa-miR-616-5p
- hsa-miR-222-3p
- hsa-miR-27a-3p
- hsa-miR-98-5p
- hsa-miR-615-3p
- hsa-miR-27b-3p
- hsa-miR-26b-5p
- hsa-miR-26a-5p

microRNA set: ATP7B
